Transcription factor: NR5A2 (nuclear receptor subfamily 5 group A member 2) (part 2 of 2)
Species: Homo sapiens
Database: TFLink, small- and large-scale evidence

Targets, continued:
MRPL46, MRPL47, MRPL48, MRPL51, MRPL58, MRPL9, MRPS10, MRPS2, MRPS23, MRPS24, MRPS30, MRPS31, MRPS34, MRPS5, MRRF, MRTO4, MSANTD4, MSH2, MSH5, MSI2, MSL2, MSLNL, MSMB, MSRB1, MT-CO1,
MT-CO3, MT-CYB, MT-ND3, MT-ND4, MT-ND4L, MT-ND6, MTA1, MTA2, MTARC2, MTBP, MTERF1, MTF2, MTFP1, MTG2, MTHFD1, MTHFD2, MTHFD2L, MTHFR, MTHFS, MTHFSD, MTIF2, MTMR11, MTMR12, MTMR3, MTMR8,
MTRES1, MTREX, MTRF1L, MTRFR, MTRNR2L1, MTRR, MTTP, MTURN, MTUS1, MUC1, MUC19, MUC5B, MUS81, MVB12A, MVK, MVP, MX1, MX2, MXD3, MXRA7, MYBPC1, MYCBPAP, MYEF2, MYG1, MYH10,
MYH9, MYL12B, MYL5, MYL6, MYL6B, MYMK, MYNN, MYO10, MYO18A, MYO19, MYO1B, MYO5A, MYO5C, MYO9A, MYOM1, MYORG, MYRFL, MYT1L, MZT1, N4BP2L1, N4BP2L2, N4BP3, NAA16, NAA20, NAA38,
NAA50, NAA80, NAALADL2, NABP2, NACA, NADK2, NAGPA, NAP1L1, NAP1L4, NAV2, NAV3, NBEAL1, NBEAL2, NBPF1, NCAM2, NCAPD2, NCAPG, NCAPG2, NCBP1, NCBP2, NCBP2AS2, NCBP3, NCDN, NCEH1, NCK1,
NCOA3, NCOA4, NCOA7, NCOR2, NDE1, NDRG1, NDUFA12, NDUFA2, NDUFAF1, NDUFAF2, NDUFAF6, NDUFB1, NDUFB2, NDUFB3, NDUFB5, NDUFB9, NDUFC1, NDUFS1, NDUFS3, NDUFS4, NDUFS7, NDUFS8, NEBL, NECAP1, NECTIN4,
NEDD4, NEIL1, NEK10, NEK3, NEK7, NELL2, NEMP2, NET1, NETO1, NEURL2, NEUROG1, NFASC, NFATC4, NFE2, NFE2L1, NFE2L2, NFIC, NFKBIA, NFKBIL1, NFKBIZ, NFX1, NFXL1, NFYA, NGLY1, NHEJ1,
NHERF2, NHLRC1, NHLRC2, NHLRC3, NHLRC4, NIBAN1, NIBAN2, NIF3L1, NIFK, NIN, NINL, NIPAL2, NISCH, NKAPD1, NLN, NLRC5, NLRP14, NMD3, NME1, NME2, NME6, NME7, NMRAL1, NMRK2, NMT1,
NNT, NOC2L, NOC3L, NOL11, NOL12, NOL4L, NOL7, NOL8, NOP10, NOP14, NOP16, NOP56, NOS1AP, NOSIP, NOX5, NOXA1, NPAS3, NPC1, NPEPL1, NPEPPS, NPHS1, NPL, NPLOC4, NPM1, NPNT,
NPR3, NPRL2, NPY1R, NQO1, NR0B2, NR1D1, NR1H2, NR1H4, NR2C2, NR2F2, NR4A1, NR5A2, NR6A1, NRDE2, NRG3, NRG4, NRL, NRP1, NRSN2, NRXN3, NSA2, NSD2, NSL1, NSMCE4A, NSUN2,
NSUN5, NSUN7, NT5C, NT5C2, NTHL1, NTMT1, NTNG2, NTRK2, NUAK2, NUB1, NUBP1, NUBPL, NUCKS1, NUDC, NUDCD1, NUDT3, NUDT5, NUDT7, NUF2, NUFIP2, NUMA1, NUMBL, NUP107, NUP155, NUP214,
NUP42, NUP43, NUP62, NUP85, NUP98, NUPR1, NUTM1, NVL, OARD1, OAS3, OAZ2, OAZ3, OBSL1, OCC1, OCIAD1, ODAD3, ODAM, ODC1, ODR4, OFCC1, OGFOD2, OGG1, OLA1, OLFM1, OLFML3,
ONECUT1, OPA1, OPRM1, OPTN, OR2I1, OR2J2, OR2Y1, ORC5, ORMDL2, OS9, OSBP2, OSBPL10, OSBPL1A, OSBPL2, OSBPL6, OSCP1, OSGEP, OSGIN1, OSGIN2, OSMR, OTUB2, OTUD4, OTUD6B, OTUD7B, OVOL1,
OVOL2, OXCT1, OXLD1, OXNAD1, OXR1, OXSM, P2RX1, P2RX4, P2RY1, P2RY6, P4HA2, PA2G4, PAAT, PABIR2, PABPC1, PABPC4L, PACS1, PAK1, PAK1IP1, PAK6, PALM, PALM2AKAP2, PALMD, PAM, PAM16,
PAN2, PANK1, PAPOLA, PAQR3, PAQR4, PAQR7, PARD3, PARD3B, PARN, PARP10, PARP14, PARP16, PARP2, PARP3, PARP6, PARPBP, PAX5, PBX1, PC, PCBP2, PCBP3, PCBP4, PCDH20, PCDH8, PCDHAC1,
PCDHB2, PCDHGC3, PCDHGC4, PCIF1, PCK1, PCLAF, PCM1, PCNX1, PCNX4, PCSK1N, PCSK6, PCYT1A, PDAP1, PDCD10, PDCD2, PDCD2L, PDCD4, PDCL3, PDE3B, PDE8A, PDHB, PDHX, PDIA4, PDIA5, PDK1,
PDK3, PDK4, PDP2, PDS5A, PDSS1, PDXDC1, PDXP, PDZD8, PDZK1, PEAK1, PEDS1, PEDS1-UBE2V1, PER1, PER3, PET100, PET117, PEX1, PEX13, PEX26, PEX5, PFDN4, PFDN5, PFKFB3, PFKFB4, PFKL,
PFKM, PFKP, PFN2, PGAM1, PGAP1, PGAP2, PGBD3, PGC, PGCKA1, PGK1, PGLYRP2, PGP, PGRMC2, PHACTR2, PHACTR3, PHACTR4, PHAF1, PHC1, PHC2, PHF10, PHF12, PHF14, PHF19, PHF2, PHF23,
PHKG1, PHLDA1, PHLDB1, PHLPP1, PHLPP2, PHOSPHO1, PHTF1, PHYH, PHYHIPL, PHYKPL, PI16, PI4K2B, PI4KA, PI4KB, PIAS1, PIAS3, PICALM, PIERCE1, PIERCE2, PIEZO2, PIGC, PIGH, PIGL, PIGQ, PIGS,
PIGW, PIGY, PIH1D2, PIK3C2G, PIK3C3, PIK3CD, PIK3IP1, PIK3R3, PIMREG, PIP4K2A, PIP4P1, PIP5K1A, PIP5KL1, PIPOX, PISD, PITPNM1, PITPNM2, PKD2L2, PKM, PKMYT1, PKNOX1, PKP4, PLA2G12A, PLA2G1B, PLA2G4B,
PLA2R1, PLAAT4, PLAUR, PLCB2, PLCD3, PLCE1, PLCG1, PLCG2, PLCH1, PLCXD2, PLD1, PLD2, PLD5, PLEC, PLEK2, PLEKHB2, PLEKHF2, PLEKHG3, PLEKHG6, PLEKHG7, PLEKHJ1, PLEKHM3, PLIN5, PLK4, PLSCR1,
PLXDC1, PLXNB2, PLXNC1, PM20D1, PMAIP1, PMEL, PML, PMM2, PMS2, PNKD, PNKP, PNLIPRP1, PNN, PNPLA1, PNPLA7, PNPLA8, PNPO, PNPT1, PNRC2, POC1B, POC1B-GALNT4, POC5, PODXL2, POFUT1, POGLUT3,
POGZ, POLA2, POLD4, POLE, POLE2, POLE3, POLE4, POLG, POLG2, POLK, POLR1A, POLR1B, POLR1D, POLR2D, POLR2E, POLR2H, POLR3C, POLR3GL, POLR3K, POM121, POM121C, POMGNT1, POMT2, POU2F3, PPA1,
PPARA, PPARD, PPARG, PPCDC, PPFIA2, PPFIA3, PPFIA4, PPHLN1, PPID, PPIG, PPIH, PPIL3, PPIP5K2, PPM1A, PPM1D, PPM1G, PPM1H, PPM1K, PPM1L, PPM1M, PPM1N, PPME1, PPP1R12A, PPP1R12B, PPP1R13L,
PPP1R16A, PPP1R21, PPP1R26, PPP1R36, PPP1R37, PPP1R3C, PPP1R9A, PPP2R1A, PPP2R2A, PPP2R3C, PPP2R5C, PPP3CA, PPP3CB, PPP3CC, PPP4R1, PPP4R4, PPP6R1, PPP6R3, PPT1, PPTC7, PRADC1, PRCC, PRCD, PRDM15, PRDX2,
PRELID1, PRELID2, PRELID3A, PRELID3B, PREX1, PRICKLE1, PRICKLE4, PRIM1, PRIM2, PRKACA, PRKACB, PRKAR1A, PRKAR2B, PRKCD, PRKCE, PRKCH, PRKCSH, PRKCZ, PRKD2, PRKRIP1, PRMT2, PRMT7, PROB1, PROCA1, PROM2,
PRORP, PROSER1, PROSER2, PROSER3, PRP4K, PRPF18, PRPF19, PRPF3, PRPF38B, PRPF4, PRPF40B, PRPF6, PRPSAP1, PRPSAP2, PRR11, PRR14, PRR15, PRR15L, PRR18, PRR25, PRR27, PRR3, PRRC1, PRRC2A, PRRC2B,
PRRG2, PRSS22, PRSS27, PRSS36, PRSS37, PRUNE1, PRXL2C, PSCA, PSD, PSMA1, PSMA5, PSMB10, PSMB5, PSMB6, PSMB7, PSMB9, PSMC2, PSMC4, PSMC5, PSMD12, PSMD4, PSMD6, PSMD7, PSME1, PSME3,
PSMG2, PSPC1, PSTK, PSTPIP1, PTCD1, PTCD3, PTDSS1, PTDSS2, PTEN, PTGER4, PTGR2, PTK2, PTK6, PTK7, PTP4A2, PTPA, PTPMT1, PTPN11, PTPN13, PTPN2, PTPN21, PTPN3, PTPN6, PTPN7, PTPRC,
PTPRG, PTPRH, PTPRK, PTPRM, PTPRR, PTPRS, PTRH1, PTRH2, PTTG1IP, PUM2, PUS10, PUSL1, PWP1, PWWP2B, PXMP2, PXN, PXYLP1, PYCR2, PYCR3, PYM1, PYROXD2, QRSL1, QTGAL, QTRT2, R3HDM1,
RAB10, RAB11B, RAB13, RAB15, RAB21, RAB22A, RAB25, RAB26, RAB28, RAB29, RAB31, RAB33B, RAB37, RAB3C, RAB3GAP2, RAB3IP, RAB40C, RAB4A, RAB5B, RAB7A, RABEPK, RABGGTA, RACGAP1, RACK1, RAD17,
RAD18, RAD21, RAD21L1, RAD50, RAD51AP1, RAD51C, RAD54B, RAD9A, RAD9B, RAI2, RALGAPA1, RALGAPB, RALGDS, RALY, RAMAC, RAMP2, RANBP17, RANBP2, RANBP3, RANBP9, RAPGEF3, RAPGEFL1, RARA, RARG, RASAL1,
RASEF, RASGRF1, RASGRP1, RASL10B, RASL11B, RASSF3, RAX, RBAK, RBAK-RBAKDN, RBBP4, RBBP5, RBBP8, RBBP8NL, RBCK1, RBFA, RBIS, RBL2, RBM12, RBM12B, RBM14, RBM18, RBM25, RBM26, RBM28, RBM34,
RBM39, RBM4, RBM45, RBM47, RBM4B, RBM6, RBMS1, RBPJ, RBSN, RC3H1, RC3H2, RCAN1, RCC1, RCCD1, RCE1, RCN1, RDH11, RDM1, RECQL4, RECQL5, REEP4, RELA, RESF1, RETSAT, REV3L,
REXO1, REXO4, REXO5, RFC1, RFC3, RFC5, RFESD, RFLNA, RFT1, RFTN1, RFWD3, RFX2, RFXAP, RGL2, RGMB, RGS14, RGS16, RGS2, RGS22, RGS3, RGS5, RGS6, RGS9, RHBDD1, RHBDD3,
RHBDF2, RHCG, RHOBTB2, RHOBTB3, RHOC, RHOF, RHOG, RHOH, RHOQ, RIBC1, RIBC2, RIC3, RICTOR, RIF1, RILP, RIMS1, RIOK2, RIPPLY2, RMC1, RMDN1, RMI2, RMP64, RNASEH2A, RNASEH2C, RND3,
RNF10, RNF11, RNF113A, RNF114, RNF121, RNF123, RNF13, RNF130, RNF144B, RNF146, RNF149, RNF169, RNF181, RNF183, RNF185, RNF19A, RNF2, RNF222, RNF224, RNF225, RNF227, RNF25, RNF31, RNF32, RNF4,
RNF40, RNF43, RNF5, RNF6, RNF7, RNFT1, RNFT2, RNPEP, ROM1, ROPN1B, ROPN1L, RORC, RPA1, RPA2, RPA3, RPAP3, RPF1, RPF2, RPH3AL, RPL10, RPL12, RPL13, RPL13A, RPL17, RPL17-C18orf32,
RPL18, RPL22L1, RPL27, RPL31, RPL34, RPL36AL, RPL4, RPL41, RPL7L1, RPL9, RPLP1, RPP25, RPP30, RPP40, RPRD1B, RPRD2, RPS11, RPS12, RPS14, RPS2, RPS23, RPS26, RPS27A, RPS27L, RPS6KA1,
RPS6KB1, RPS6KB2, RPS6KL1, RPTOR, RPUSD4, RRBP1, RRM1, RRM2B, RRP15, RRP1B, RRP8, RRP9, RSAD1, RSAD2, RSBN1, RSBN1L, RSL1D1, RSPH3, RSRC1, RSRC2, RTBDN, RTEL1, RTEL1-TNFRSF6B, RTF1, RTKN,
RTL10, RTN1, RTN4IP1, RUBCN, RUFY1, RUFY2, RUNDC3B, RUSF1, RWDD1, RXFP4, RXRB, RXYLT1, RYBP, RYR3, S100A1, S100A10, S100A11, S100A12, S100A13, S100A14, S100A8, S1PR5, SACK1A, SAE1, SAGE1,
SALL4, SAMD10, SAMD12, SAMD13, SAMD14, SAMD15, SAMD7, SAMHD1, SANBR, SAP30BP, SAR1A, SAR1B, SARNP, SARS1, SARS2, SART1, SART3, SASH1, SATB1, SATB2, SAV1, SAXO4, SAXO5, SAXO6, SAYSD1,
SBNO2, SCAF1, SCAF11, SCAMP1, SCAMP3, SCAMP5, SCAP, SCAPER, SCFD2, SCG3, SCIN, SCLT1, SCMH1, SCN1A, SCN4A, SCN4B, SCN8A, SCNM1, SCNN1A, SCRIB, SCRN2, SCX, SCYL2, SCYL3, SDF4,
SDHAF3, SDHC, SDHD, SDK2, SDSL, SEC16B, SEC22A, SEC22B, SEC22C, SEC23B, SEC23IP, SEC24C, SEC31A, SEC61G, SEC62, SEH1L, SEL1L3, SELENBP1, SELENOF, SELENOH, SELL, SELP, SEM1, SEMA3C, SEMA3E,
SEMA4A, SEMA4C, SEMA6A, SEMA6C, SEMA7A, SENP1, SENP2, SENP8, SEPTIN1, SEPTIN7, SEPTIN9, SERP1, SERPINB6, SERPINB8, SERPINE1, SERTAD1, SETD3, SETD5, SETDB1, SETX, SF3A2, SF3B3, SFN, SFPQ, SFSWAP,
SFT2D2, SFXN4, SFXN5, SGCB, SGK3, SGMS1, SGMS2, SGO1, SGO2, SGPL1, SGPP1, SGSM1, SGTA, SH2B1, SH2D2A, SH2D3C, SH2D4A, SH2D6, SH3BP2, SH3BP4, SH3PXD2B, SH3YL1, SHANK2, SHARPIN, SHB,
SHC4, SHE, SHISA9, SHISAL2A, SHQ1, SHROOM1, SIAH2, SIGMAR1, SIPA1L1, SIRT4, SIX1, SKA3, SKIC3, SKIL, SKP1, SLAIN2, SLBP, SLC10A2, SLC11A2, SLC12A3, SLC12A8, SLC12A9, SLC14A1, SLC16A1, SLC16A3,
SLC16A5, SLC16A6, SLC16A7, SLC19A1, SLC1A2, SLC1A3, SLC20A2, SLC22A11, SLC22A15, SLC22A8, SLC23A1, SLC24A1, SLC24A4, SLC25A12, SLC25A15, SLC25A19, SLC25A27, SLC25A28, SLC25A3, SLC25A33, SLC25A36, SLC25A39, SLC25A44, SLC25A45, SLC25A6,
SLC26A11, SLC26A5, SLC26A9, SLC27A1, SLC2A14, SLC2A2, SLC2A4, SLC2A8, SLC2A9, SLC30A6, SLC31A1, SLC33A1, SLC33A2, SLC34A2, SLC34A3, SLC35D4, SLC35E1, SLC35F5, SLC36A1, SLC37A1, SLC37A3, SLC38A1, SLC38A6, SLC39A1, SLC39A11,
SLC39A6, SLC39A7, SLC39A9, SLC3A1, SLC3A2, SLC41A1, SLC41A2, SLC43A1, SLC43A2, SLC45A4, SLC48A1, SLC49A3, SLC49A4, SLC4A2, SLC4A4, SLC4A5, SLC4A8, SLC52A2, SLC61A1, SLC6A12, SLC6A15, SLC6A4, SLC7A2, SLC7A5, SLC7A6OS,
SLC7A7, SLC7A8, SLC8A2, SLC9A2, SLC9A6, SLC9A8, SLC9B2, SLCO2A1, SLCO3A1, SLFN13, SLIT3, SLITRK6, SLX4IP, SMAD1, SMAD3, SMAD4, SMAD7, SMARCA2, SMARCA5, SMARCAD1, SMARCC2, SMARCD2, SMARCD3, SMC1A, SMC1B,
SMC2, SMC4, SMC5, SMC6, SMCHD1, SMCP, SMCR8, SMG1, SMG6, SMG7, SMG8, SMIM12, SMIM18, SMIM22, SMIM30, SMIM7, SMNDC1, SMPD4, SMU1, SMURF2, SMYD4, SNAI1, SNAP25, SNAP29, SNAP91,
SNAPC5, SND1, SNF8, SNRNP200, SNRNP25, SNRNP35, SNRNP48, SNRPA, SNRPD1, SNUPN, SNX1, SNX15, SNX16, SNX19, SNX21, SNX22, SNX25, SNX27, SNX33, SNX5, SNX6, SOAT1, SOCS4, SOCS7, SOD2,
SORL1, SORT1, SOS1, SOX6, SP9, SPAG17, SPAG4, SPAG7, SPAG9, SPATA17, SPATA20, SPATA24, SPATC1L, SPATS2L, SPDL1, SPDYA, SPECC1L, SPEF2, SPESP1, SPG11, SPG7, SPHK1, SPHK2, SPICE1, SPINK13,
SPIRE2, SPMIP6, SPNS1, SPNS2, SPOCK2, SPOP, SPPL2A, SPPL3, SPRING, SPRR2E, SPRY1, SPRY4, SPRYD3, SPRYD4, SPSB3, SPTLC2, SPTY2D1, SQLE, SQSTM1, SRCAP, SRD5A1, SREBF1, SREBF2, SRGAP3, SRI,
SRP19, SRP68, SRPK2, SRPRB, SRRM2, SRSF1, SRSF10, SRSF9, SS18, SSBP1, SSH1, SSH3, SSPOP, ST3GAL1, ST3GAL2, ST3GAL5, ST7L, ST8SIA1, ST8SIA2, ST8SIA6, STAG1, STAG2, STAG3, STAM, STAM2,
STAR, STARD10, STARD13, STARD4, STARD9, STAT1, STAT6, STC1, STC2, STK10, STK24, STK25, STK32C, STK38L, STK39, STKLD1, STMN3, STMND1, STN1, STON1, STON2, STRADB, STRBP, STRIP1, STRN3,
STT3A, STT3B, STX16, STX16-NPEPL1, STX17, STX18, STX1B, STX3, STX4, STX5, STX6, STXBP1, STXBP2, STXBP3, SUCLG1, SUDS3, SUFU, SUGCT, SULF2, SULT1C2, SULT1C3, SULT6B1, SUMF1, SUMF2, SUN3,
SUPT4H1, SUPV3L1, SURF4, SVOPL, SYBU, SYCN, SYCP2, SYCP3, SYF2, SYMPK, SYNCRIP, SYNE2, SYNGR2, SYNGR3, SYNGR4, SYNJ2BP, SYNJ2BP-COX16, SYT1, SYT10, SYT12, SYT7, SYT8, SYTL2, SYVN1, SZRD1,
TAC1, TACO1, TACR1, TAF13, TAF1C, TAF2, TAF3, TAFA2, TAFAZZIN, TAL2, TANC2, TANK, TAOK2, TAOK3, TAP1, TAP2, TAPBP, TAPT1, TARBP2, TARS1, TARS2, TARS3, TASOR2, TATDN1, TATDN2,
TATDN3, TAX1BP1, TBC1D1, TBC1D10A, TBC1D12, TBC1D13, TBC1D14, TBC1D15, TBC1D16, TBC1D17, TBC1D19, TBC1D2, TBC1D22A, TBC1D23, TBC1D2B, TBC1D30, TBC1D4, TBC1D5, TBC1D7, TBC1D8, TBC1D8B, TBC1D9, TBCCD1, TBCD, TBKBP1,
TBL1X, TBL1XR1, TBPL1, TBX10, TBX2, TBX4, TCAF1, TCAIM, TCEA3, TCEANC, TCL1A, TCP11L2, TCTN1, TDP1, TDRD10, TDRD5, TDRD9, TDRKH, TEAD2, TEAD3, TECPR1, TECPR2, TEDC1, TEF, TEFM,
TENM3, TENM4, TET2, TET3, TEX10, TEX14, TEX2, TEX30, TFAP2A, TFAP2B, TFAP2C, TFF1, TFF2, TFRC, TGFB3, TGIF1, TH, THADA, THAP12, THAP5, THAP9, THEM4, THEM6, THG1L, THNSL1,
THOC5, THSD4, THSD7A, THUMPD3, TIA1, TIAL1, TIAM1, TIGD1, TIGD4, TIGD7, TIMM13, TIMM21, TIMM23B, TIMM8B, TIMMDC1, TINAGL1, TINCR, TIPE3, TK1, TK2, TKFC, TLE4, TLE5, TLE6, TLK2,
TLL1, TLL2, TLX3, TM2D3, TM4SF1, TM4SF4, TMA16, TMC1, TMC4, TMCC2, TMCC3, TMCO1, TMED1, TMED3, TMEM102, TMEM105, TMEM106B, TMEM106C, TMEM116, TMEM119, TMEM120A, TMEM120B, TMEM125, TMEM127, TMEM132A,
TMEM132D, TMEM138, TMEM143, TMEM144, TMEM14B, TMEM14C, TMEM150A, TMEM161B, TMEM165, TMEM167A, TMEM167B, TMEM169, TMEM170A, TMEM177, TMEM179, TMEM18, TMEM183A, TMEM184A, TMEM184C, TMEM185B, TMEM186, TMEM209, TMEM210, TMEM219, TMEM223,
TMEM231, TMEM234, TMEM242, TMEM243, TMEM250, TMEM254, TMEM260, TMEM268, TMEM38A, TMEM38B, TMEM40, TMEM41A, TMEM43, TMEM44, TMEM63B, TMEM63C, TMEM67, TMEM79, TMEM80, TMEM86A, TMEM87B, TMEM9, TMEM94, TMEM97, TMIGD3,
TMOD2, TMPO, TMPPE, TMPRSS11E, TMPRSS11F, TMPRSS13, TMPRSS2, TMPRSS3, TMPRSS4, TMPRSS7, TMT1A, TMTC1, TMTC2, TMTC3, TMX2, TMX3, TNFAIP2, TNFAIP8, TNFRSF10A, TNFRSF10B, TNFRSF11B, TNFSF10, TNFSF13, TNIP1, TNK2,
TNNC2, TNPO1, TNPO2, TNRC18, TNRC6C, TNS2, TNS3, TOGARAM1, TOMM34, TOMM40, TOMM5, TOP2A, TOP3A, TOPBP1, TOR1AIP1, TP53BP1, TPD52, TPD52L2, TPGS1, TPH2, TPM1, TPM3, TPR, TPRA1, TPRG1,
TPRN, TRA2B, TRAF4, TRAF7, TRAFD1, TRAPPC11, TRAPPC13, TRAPPC14, TRAPPC2L, TRAPPC4, TRAPPC8, TRAPPC9, TRAV12-2, TRDMT1, TRGJP, TRIAP1, TRIB1, TRIB3, TRIM14, TRIM27, TRIM29, TRIM3, TRIM36, TRIM37, TRIM39,
TRIM45, TRIM47, TRIM59, TRIM62, TRIM67, TRIM69, TRIM7, TRIM8, TRIML2, TRIOBP, TRIP11, TRIP4, TRIP6, TRIQK, TRMO, TRMT10A, TRMT1L, TRMT44, TRMT5, TRMT6, TRPC4AP, TRPM7, TSC1, TSC2, TSC22D1,
TSC22D2, TSC22D4, TSEN2, TSEN54, TSFM, TSGA10, TSHB, TSHZ2, TSKU, TSLIG1, TSLIG3B, TSNARE1, TSNAX, TSNAX-DISC1, TSPAN1, TSPAN10, TSPAN13, TSPAN15, TSPAN31, TSPAN6, TSPAN8, TSPAN9, TSPEAR, TSSK3, TTC1,
TTC12, TTC16, TTC19, TTC21B, TTC23L, TTC28, TTC32, TTC33, TTC38, TTC39B, TTC5, TTC7A, TTC7B, TTC8, TTF2, TTL, TTLL3, TTLL5, TTLL7, TTYH3, TUBA1B, TUBB, TUBD1, TUFT1, TUT1,
TUT7, TWF1, TWSG1, TXLNG, TXN2, TXNDC11, TXNDC12, TXNDC9, TXNIP, TXNL4A, TXNL4B, TXNRD1, TXNRD2, TYK2, TYW5, U2SURP, UACA, UAP1, UBAP2, UBB, UBC, UBE2C, UBE2D3, UBE2D4, UBE2E1,
UBE2E3, UBE2G1, UBE2G2, UBE2I, UBE2Q1, UBE2Q2, UBE2S, UBE2Z, UBE3B, UBE4A, UBN1, UBOX5, UBP1, UBQLN1, UBQLN4, UBR1, UBR2, UBR3, UCHL5, UCP2, UFSP1, UFSP2, UGCG, UGGT1, UGT1A5,
UHRF2, UIMC1, ULK3, UNC13C, UNC13D, UNG, UNKL, UPB1, UPF2, UPK2, UQCC6, UQCRB, URB1, URGCP, USP14, USP15, USP25, USP3, USP30, USP32, USP35, USP37, USP42, USP43, USP44,
USP8, UTP11, UTP3, UTRN, UXS1, VAMP2, VANGL1, VAPA, VARS1, VARS2, VAV3, VAX2, VCF1, VCPKMT, VDR, VEGFA, VEGFB, VEPH1, VEZF1, VEZT, VGLL4, VHL, VILL, VIM, VIRMA,
VMP1, VNN3P, VOPP1, VPS13B, VPS13D, VPS26C, VPS29, VPS35L, VPS37B, VPS37D, VPS41, VPS45, VPS51, VPS53, VPS72, VPS9D1, VRK1, VRK3, VSIG10, VSIG2, VSIR, VSNL1, VTA1, VTCN1, VTN,
VWA3A, VWA5A, VWA7, WAC, WASHC4, WBP1, WBP4, WDHD1, WDR11, WDR13, WDR19, WDR24, WDR25, WDR31, WDR36, WDR37, WDR43, WDR47, WDR49, WDR53, WDR59, WDR72, WDR73, WDR74, WDR83,
WDR83OS, WDR89, WDR90, WDSUB1, WEE1, WFDC3, WNK3, WNT2B, WRNIP1, WSB2, WTAP, WWP1, WWTR1, XAB2, XBP1, XKR9, XPC, XPNPEP1, XPO1, XRCC2, XRCC3, XRN1, XRRA1, XXYLT1, YAP1,
YBX2, YBX3, YEATS4, YES1, YIF1A, YIPF3, YIPF4, YIPF5, YJU2, YME1L1, YOD1, YPEL1, YPEL5, YTHDC1, YTHDC2, YTHDF3, YWHAG, YWHAZ, YY1, YY1AP1, ZBBX, ZBED3, ZBED5, ZBTB10, ZBTB11,
ZBTB2, ZBTB32, ZBTB35, ZBTB37, ZBTB45, ZBTB49, ZBTB6, ZBTB7B, ZC2HC1C, ZC3H10, ZC3H12A, ZCCHC14, ZCCHC4, ZCCHC7, ZCCHC8, ZCWPW2, ZDHHC18, ZDHHC19, ZDHHC20, ZDHHC23, ZDHHC4, ZFAND1, ZFAND2A, ZFAND4, ZFAND5,
ZFAND6, ZFAT, ZFC3H1, ZFP1, ZFP36L1, ZFP36L2, ZFP62, ZFP90, ZFR2, ZFX, ZFYVE1, ZFYVE16, ZFYVE27, ZG16B, ZGPAT, ZHX1, ZHX1-C8orf76, ZHX3, ZIC1, ZIC4, ZIK1, ZKSCAN1, ZKSCAN2, ZKSCAN4, ZKSCAN8,
ZMAT5, ZMIZ2, ZMPSTE24, ZMYND8, ZNF107, ZNF117, ZNF12, ZNF133, ZNF148, ZNF154, ZNF165, ZNF180, ZNF19, ZNF2, ZNF200, ZNF207, ZNF214, ZNF217, ZNF24, ZNF250, ZNF266, ZNF268, ZNF274, ZNF276, ZNF281,
ZNF284, ZNF302, ZNF318, ZNF329, ZNF331, ZNF34, ZNF345, ZNF354A, ZNF354B, ZNF354C, ZNF37A, ZNF384, ZNF385A, ZNF394, ZNF397, ZNF408, ZNF418, ZNF423, ZNF425, ZNF428, ZNF43, ZNF444, ZNF449, ZNF45, ZNF451,
ZNF460, ZNF461, ZNF473, ZNF480, ZNF485, ZNF490, ZNF500, ZNF510, ZNF514, ZNF517, ZNF527, ZNF530, ZNF552, ZNF566, ZNF581, ZNF584, ZNF587B, ZNF592, ZNF599, ZNF619, ZNF628, ZNF638, ZNF641, ZNF687, ZNF689,
ZNF692, ZNF696, ZNF704, ZNF706, ZNF707, ZNF710, ZNF721, ZNF736, ZNF74, ZNF740, ZNF747, ZNF75A, ZNF75D, ZNF76, ZNF764, ZNF768, ZNF778, ZNF782, ZNF783, ZNF785, ZNF786, ZNF790, ZNF821, ZNF823, ZNF839,
ZNF843, ZNF846, ZNHIT3, ZNRF1, ZNRF2, ZP3, ZRANB2, ZRANB3, ZSCAN25, ZSCAN26, ZSCAN31, ZSCAN5A, ZSCAN9, ZSWIM4, ZSWIM7, ZSWIM8, ZWILCH, ZYG11A, ZYX
